erythromycin CTD 00005916
Homo sapiens, Enrichr library DSigDB

Set type: genes related to a drug: targets, kinase assay hits, perturbation signatures and literature links
Resource: http://tanlab.ucdenver.edu/DSigDB/DSigDBv1.0/

Genes (39):
ABCB1, ABCB11, ASAH1, ASNS, CAT, CD34, CFTR, CXCL8, CYP11B2, CYP1A2, CYP2C19, CYP2C9, CYP2D6, CYP3A4, CYP3A5, DEPP1, DNMT1, ESR1, F2RL1, FABP1, FNDC4, HMOX1, HPN, ICAM1, IFN1@,
INHBE, KCNH2, LSS, MLNR, NFE2L2, NQO1, NUPR1, PLK1, SELE, SELL, SLC22A7, TAGLN, VCAM1, WIPI1
